# POLYMERIC CYTOSKELETAL FIBER

Organism: Homo sapiens
Source: Enrichr library COMPARTMENTS Curated 2025
Set type: proteins located in a subcellular compartment
Resource: https://compartments.jensenlab.org/Search

Genes (424):
ACKR2, ACTA1, ACTBL2, ACTC1, ACTG1, ACTL8, ACTL9, ACTN2, ACTN3, AFAP1, AIF1, AKNA, AMOT, ARFGEF2, ARHGAP18, ARHGAP6, ARHGEF2, ARL3, ARL6, ASPM, AURKB, AURKC, AVIL, BCAS3, BCL10,
BEX4, BFSP1, BFSP2, BIRC5, BOD1, CALM1, CALM2, CALM3, CAMSAP1, CAMSAP2, CAPN6, CASP1, CCDC57, CCDC66, CCSAP, CCT2, CCT3, CCT4, CCT5, CCT6A, CCT7, CCT8, CDK1, CDK2AP2, CDK5RAP2,
CENPE, CEP162, CEP295, CEP57, CFAP126, CFAP144, CFAP161, CFAP20, CFAP210, CFAP45, CFAP52, CFAP53, CFAP77, CHMP1A, CHMP1B, CHMP2A, CHMP2B, CHMP4B, CHMP4C, CHMP5, CHMP6, CHMP7, CIMAP1A, CIMAP1D, CIMIP2B,
CIMIP2C, CLASP1, CLASP2, CLDN11, CLIP1, CLIP2, CLIP3, CLIP4, CLMP, CLTC, CORO1A, CORO1B, CRHBP, CSNK1D, CUL3, CYP2A6, DCDC2, DCDC2B, DCDC2C, DCTN1, DCXR, DES, DIAPH1, DIAPH2, DIAPH3,
DISC1, DLG1, DLGAP2, DMTN, DNM1, DNM1L, DNM2, DNM3, DPP9, DRC4, DST, DYNC1H1, DYNC1I2, DYNC1LI1, DYNC2H1, DYNLT1, EFHB, EFHC1, EFHC2, EML1, EML3, EML4, ENKD1, ENKUR, EPPK1,
EZR, FAM110A, FAM161A, FAM161B, FBXW11, FGF13, FHDC1, FLACC1, FSD1, GAS2, GAS2L3, GAS7, GFAP, GJB6, GPER1, GRAMD2B, GTSE1, HAUS1, HAUS2, HAUS3, HAUS4, HAUS5, HAUS6, HAUS7, HAUS8,
HDAC6, HID1, HLA-DRB1, HNRNPU, IFT70A, IFT70B, INA, INF2, IQGAP1, IQGAP2, KATNAL1, KATNAL2, KATNB1, KIF11, KIF12, KIF13A, KIF13B, KIF14, KIF15, KIF16B, KIF17, KIF18A, KIF18B, KIF19, KIF1A,
KIF1B, KIF1C, KIF20A, KIF20B, KIF21A, KIF21B, KIF22, KIF23, KIF24, KIF25, KIF27, KIF2B, KIF2C, KIF3A, KIF3B, KIF3C, KIF4A, KIF5A, KIF5B, KIF5C, KIF6, KIF7, KIF9, KIFC1, KIFC2,
KLHL21, KLHL22, KNSTRN, KNTC1, KRT1, KRT10, KRT13, KRT14, KRT15, KRT16, KRT17, KRT18, KRT19, KRT2, KRT20, KRT25, KRT3, KRT31, KRT36, KRT4, KRT5, KRT6A, KRT6B, KRT6C, KRT7,
KRT71, KRT72, KRT73, KRT74, KRT75, KRT76, KRT77, KRT78, KRT79, KRT8, KRT80, KRT81, KRT82, KRT83, KRT84, KRT85, KRT86, KRT9, LDLRAP1, LIMA1, LMNA, LMNTD2, LMOD1, LMOD2, LRPPRC,
LUZP1, MACF1, MAP10, MAP1B, MAP1S, MAP2K2, MAP3K11, MAP4, MAP6, MAP6D1, MAP9, MAPRE1, MAPRE2, MAPRE3, MARK2, MARK4, MATCAP1, MED12, MEFV, METAP1, MICAL1, MICAL2, MID2, MISP, MNS1,
MPG, MTA1, MTCL1, MTCL2, MX1, MX2, MYO1B, MYO6, MYO9A, MYO9B, NCKAP5, NCKAP5L, NCKIPSD, NDRG1, NEFH, NEFL, NEFM, NES, NME7, NPPC, NUMA1, ODF1, PACRG, PAFAH1B1, PALLD,
PARP4, PKN1, PKP1, PKP2, PLS1, PLS3, PNN, POF1B, POLG2, POTEE, POTEF, POTEI, POTEJ, PRC1, PRPH2, PSTPIP1, PSTPIP2, PYCARD, RAB3D, RADIL, RCSD1, REEP1, REEP2, REEP3, REEP4,
RHOQ, RIBC2, RMDN1, RMDN2, RMDN3, RNF103-CHMP3, RNF138, RNF4, RTN2, SAA2, SARM1, SAXO1, SAXO2, SCTR, SELENOS, SEPTIN9, SERP1, SHROOM4, SHTN1, SIRT2, SKA1, SKA2, SKA3, SLC1A4, SLC25A23,
SNPH, SPACA9, SPAG5, SPAG8, SPEF1, SPRY2, SPTBN4, SRPRB, SVIL, SYBU, SYNM, TBCB, TBCC, TBCD, TBCE, TCHP, TCP1, TCP11L1, TEKT1, TEKT2, TEKT3, TEKT4, TLK2, TMEM214, TMEM232,
TMOD1, TOGARAM1, TOGARAM2, TOX4, TPM1, TPM2, TPM3, TPM4, TPT1, TRIM54, TRIM55, TRIM63, TTL, TTLL1, TUBA1A, TUBA1B, TUBA1C, TUBA3C, TUBA3D, TUBA3E, TUBA4A, TUBA4B, TUBA8, TUBAL3, TUBB,
TUBB2A, TUBB2B, TUBB3, TUBB4A, TUBB4B, TUBB6, TUBB8, TUBB8B, TUBD1, TUBE1, TUBG1, TUBG2, TUBGCP2, TUBGCP3, TWF1, TWF2, UPP2, VIM, VMAC, WAS, WIPF1, ZNF804A, ZW10, ZWILCH
